proliferative region
Danio rerio, ZFIN single-gene phenotypes, by affected structure or process

Anatomical cluster which consists of rapidly dividing cells.

Identifier: ZFA:0000098
Parent terms: is a anatomical cluster
Child terms with annotated genes: ventricular zone (15); ciliary marginal zone (33); apical ectodermal ridge (7)
Aspect: zebrafish anatomy

Genes whose perturbation gives this phenotype (4):
- dtl (denticleless E3 ubiquitin protein ligase adapter): (spindle pole increased amount) dtl<hi3627Tg/hi3627Tg> ZDB-PUB-061108-24
- scrt2 (scratch family zinc finger 2): (mislocalised) knu3Tg + MO2-scrt2 ZDB-PUB-130408-9; (mislocalised) WT + MO2-scrt2 ZDB-PUB-130408-9
- racgap1 (Rac GTPase activating protein 1): (decreased amount) racgap1<ta52a/ta52a> ZDB-PUB-160625-7; (decreased distribution) racgap1<ta52a/ta52a> ZDB-PUB-160625-7
- aurka (aurora kinase A): (intrinsic apoptotic signaling pathway by p53 class mediator increased occurrence) WT + MO1-aurka ZDB-PUB-130204-4

Further genes annotated to more specific terms (54):
- chd7 (chromodomain helicase DNA binding protein 7)
- fezf2 (FEZ family zinc finger 2)
- cdc26 (cell division cycle 26 homolog)
- cdc16 (cell division cycle 16 homolog (S. cerevisiae))
- cct2 (chaperonin containing TCP1, subunit 2 (beta))
- tubgcp3 (tubulin gamma complex component 3)
- sf1 (splicing factor 1)
- lnc.tie1 (lnc RNA tyrosine kinase with immunoglobulin-like and EGF-like domains 1, antisense)
- atp6v0e1 (ATPase H+ transporting V0 subunit e1)
- lbhl (LBH regulator of WNT signaling pathway, like)
- nrg2a (neuregulin 2a)
- ccsapb (centriole, cilia and spindle associated protein b)
- ddb1 (damage specific DNA binding protein 1)
- crbn (cereblon)
- rbbp4 (retinoblastoma binding protein 4)
- lrp2a (low density lipoprotein receptor-related protein 2a)
- gle1 (GLE1 RNA export mediator)
- gabra2a (gamma-aminobutyric acid type A receptor subunit alpha2a)
- tp63 (tumor protein p63)
- arnt2 (aryl hydrocarbon receptor nuclear translocator 2)
- wdr73 (WD repeat domain 73)
- tbx4 (T-box transcription factor 4)
- hdac1 (histone deacetylase 1)
- armc9 (armadillo repeat containing 9)
- slbp (stem-loop histone mRNA binding protein)
- txnb (thioredoxin b)
- nrl (neural retina leucine zipper)
- etfa (electron transfer flavoprotein subunit alpha)
- ptch1 (patched 1)
- hes4 (hes family bHLH transcription factor 4)
- ncapg (non-SMC condensin I complex, subunit G)
- mmp14a (matrix metallopeptidase 14a (membrane-inserted))
- cdipt (CDP-diacylglycerol--inositol 3-phosphatidyltransferase (phosphatidylinositol synthase))
- bsg (basigin)
- olfm1a (olfactomedin 1a)
- exoc7 (exocyst complex component 7)
- cct5 (chaperonin containing TCP1, subunit 5 (epsilon))
- gba1 (glucosylceramidase beta 1)
- rnaset2 (ribonuclease T2)
- foxq2 (forkhead box Q2)
- wdr36 (WD repeat domain 36)
- aipl2
- mab21l2 (mab-21-like 2)
- ran (RAN, member RAS oncogene family)
- znf644a (zinc finger protein 644a)
- ptpn21 (protein tyrosine phosphatase non-receptor type 21)
- dre-mir-107 (microRNA 107)
- gdf6a (growth differentiation factor 6a)
- cul4a (cullin 4A)
- ext2 (exostosin glycosyltransferase 2)
- pdx1 (pancreatic and duodenal homeobox 1)
- elf3 (E74 like ETS transcription factor 3)
- blc
- sart1 (spliceosome associated factor 1, recruiter of U4/U6.U5 tri-snRNP)
